Organism: Homo sapiens
Source: Harmonizome dataset HMDB Metabolites of Enzymes
Set type: metabolite
Association: protein-metabolite associations by manual literature curation
Measurement: association by literature curation

Genes (10):
AMT, GCSH, MTHFD1, MTHFD1L, MTHFD2, MTHFD2L, MTHFR, SHMT1, SHMT2, TYMS

Gene list: 5,10-Methylene-THF
Link: http://www.hmdb.ca/metabolites/HMDB01533
